microRNA set: TGFBR2
Species: Homo sapiens
Database: miEAA, miRTarBase mature

microRNAs (109):
hsa-miR-570-3p, hsa-miR-488-3p, hsa-miR-544b, hsa-miR-202-5p, hsa-miR-6818-5p, hsa-miR-6777-3p, hsa-miR-3609, hsa-miR-590-5p, hsa-miR-19b-3p, hsa-miR-33a-3p, hsa-miR-4324, hsa-miR-5688, hsa-miR-7161-5p, hsa-miR-519c-3p, hsa-miR-21-5p, hsa-miR-7162-3p, hsa-miR-3200-5p, hsa-miR-548ah-5p, hsa-miR-106a-5p, hsa-miR-147a, hsa-miR-142-5p, hsa-miR-551b-5p, hsa-miR-4438, hsa-miR-519b-3p, hsa-miR-6832-5p,
hsa-let-7f-2-3p, hsa-miR-526b-3p, hsa-miR-204-5p, hsa-miR-1276, hsa-miR-301a-3p, hsa-miR-610, hsa-miR-548u, hsa-miR-630, hsa-miR-20b-5p, hsa-miR-3065-5p, hsa-miR-1827, hsa-miR-519e-5p, hsa-miR-6808-5p, hsa-miR-130b-3p, hsa-miR-520a-3p, hsa-miR-495-3p, hsa-miR-92a-3p, hsa-miR-335-5p, hsa-miR-211-5p, hsa-miR-3666, hsa-miR-34b-5p, hsa-miR-4732-5p, hsa-miR-505-3p, hsa-miR-370-3p, hsa-miR-519d-3p,
hsa-miR-4295, hsa-miR-34c-5p, hsa-miR-449b-5p, hsa-miR-6758-3p, hsa-miR-302b-3p, hsa-miR-449c-5p, hsa-miR-409-3p, hsa-miR-6893-5p, hsa-miR-19a-3p, hsa-miR-130a-3p, hsa-miR-655-3p, hsa-miR-372-3p, hsa-miR-34a-5p, hsa-miR-449a, hsa-miR-301b-3p, hsa-miR-101-3p, hsa-miR-5590-3p, hsa-miR-606, hsa-miR-515-5p, hsa-miR-1200, hsa-miR-9-5p, hsa-miR-302d-3p, hsa-miR-23b-5p, hsa-miR-1910-3p, hsa-miR-3978,
hsa-miR-582-5p, hsa-miR-17-5p, hsa-miR-4796-3p, hsa-miR-6511a-5p, hsa-miR-595, hsa-miR-1253, hsa-miR-196b-5p, hsa-miR-18a-5p, hsa-miR-106b-5p, hsa-miR-145-5p, hsa-miR-7151-3p, hsa-miR-6856-5p, hsa-miR-181c-5p, hsa-miR-1185-2-3p, hsa-miR-93-5p, hsa-miR-574-5p, hsa-miR-2682-5p, hsa-miR-6770-5p, hsa-miR-7159-5p, hsa-miR-6867-5p, hsa-miR-6806-5p, hsa-miR-4316, hsa-miR-4649-3p, hsa-miR-454-3p, hsa-miR-548c-3p,
hsa-miR-20a-5p, hsa-miR-373-3p, hsa-miR-1185-1-3p, hsa-miR-6758-5p, hsa-miR-196a-5p, hsa-miR-216a-5p, hsa-miR-519a-3p, hsa-miR-940, hsa-miR-7849-3p
